1-Methyl-4-phenylpyridinium
Homo sapiens, Harmonizome dataset CTD Gene-Chemical Interactions

A pyridinium ion having a phenyl substituent at the 4-position. (Chemical Entities of Biological Interest Ontology, CHEBI_641)

Link: http://ctdbase.org/detail.go?type=chem&acc=D015655
Set type: chemical
Association: gene-chemical associations by manual literature curation
Measurement: association by literature curation

Genes (102):
BCL2, MPO, TNF, IL1B, LRRK2, VPS35, NOS2, IGF1, SLC25A14, ACO2, SLC29A4, GRP, CCND1, PRDX4, SLC22A1, MT-ND1, CAPN1, MTOR, BAX, DDIT3, PRKN, SOD1, NQO1, TXN2, COX4I1,
FGF9, REST, ADCYAP1, TXN, GHRL, SLC22A6, PRDX6, BNIP3, EN2, CASP1, AIFM1, LDHA, ERN1, PPARGC1A, MAPK14, TH, DNAJB1, OTX2, SLC47A1, HIF1A, NDUFS4, RB1, PRDX5, GDNF, MAOB,
CTSB, CREB1, CBS, XBP1, OGDH, MAPK1, ATP2B2, AQP4, KCNJ6, SNCA, PRKCD, PDIA2, CAT, CYCS, TP53, SIRT1, RPS6KB1, CP, AKT1, FAM162A, LAMP2, LONP1, RNF7, MAPK3, MAPK9,
EIF2AK3, SLC22A3, IL6, SLC6A2, PINK1, TIMP2, PIN1, SLC18A1, PRDX1, SLC22A8, HMOX1, SLC6A3, BECN1, ATG5, GSK3B, BBC3, SLC25A27, EN1, NFE2L2, UCP2, PKM, MAPK8, ATF4, CASP3, COX4I2,
SLC22A2, SLC22A5
